chlamydospore formation: normal
Candida albicans SC5314, Candida Genome Database phenotype annotations

Formation of chlamydospores, which are large, asexual, one-celled spores with a thickened, refractile cell wall that are borne on the ends of suspensor cells attached to hyphae or pseudohyphae.

Genes whose perturbation gives this phenotype (18):
- BMT7 (Bmt7p): null, homozygous diploid, classical genetics, RAT medium PMID:18234669
- GAT1 (Gat1p): null, homozygous diploid, classical genetics PMID:14617156
- MTLA1 (Mtla1p): null, heterozygous diploid, classical genetics, mtla1 mutation in MTLa/MTLalpha background PMID:17071565
- BMT9 (Bmt9p): null, homozygous diploid, classical genetics, RAT medium PMID:18234669
- BMT6 (Bmt6p): null, homozygous diploid, classical genetics, RAT medium PMID:18234669
- BMT4 (Bmt4p): null, homozygous diploid, classical genetics, RAT medium PMID:18234669
- PEP7 (Pep7p): null, heterozygous diploid, classical genetics, both heterozygous null mutant and reintegrant strains PMID:17005990
- BMT5 (Bmt5p): null, homozygous diploid, classical genetics, RAT medium PMID:18234669
- SEP7 (septin): null, homozygous diploid, classical genetics PMID:16002645
- VPS11 (tethering complex subunit): reduction of function, heterozygous diploid, classical genetics PMID:16215175
- BMT8 (Bmt8p): null, homozygous diploid, classical genetics, RAT medium PMID:18234669
- BMT1 (Bmt1p): null, homozygous diploid, classical genetics, RAT medium PMID:18234669
- RHD1 (Rhd1p): null, homozygous diploid, classical genetics, RAT medium PMID:18234669
- SPR28 (Spr28p): null, homozygous diploid, classical genetics PMID:16002645
- SPR3 (septin): null, homozygous diploid, classical genetics PMID:16002645
- NRG1 (Nrg1p): null, homozygous diploid, classical genetics, no delay in chlamydospore induction PMID:11532938
- BNI4 (Bni4p): null, homozygous diploid, classical genetics PMID:16002645
- BMT3 (Bmt3p): null, homozygous diploid, classical genetics, RAT medium PMID:18234669
